GIP
Homo sapiens, miEAA, miRTarBase mature

microRNAs (2):
- hsa-miR-335-5p
- hsa-miR-9-5p
